Organism: Homo sapiens
Source: Harmonizome dataset HMDB Metabolites of Enzymes
Set type: metabolite
Association: protein-metabolite associations by manual literature curation
Measurement: association by literature curation

Genes (34):
APOA1 APOA4 APOA5 APOB APOC3 APOE CD36 CEL CES1 CETP CPT1A CPT1B CPT2 DGAT1 DGAT2 LIPA LIPC LIPE LIPF LIPG LPL MGLL MOGAT1 MOGAT2 MOGAT3
MTTP P4HB PLB1 PNLIP PNLIPRP1 PNLIPRP2 PNPLA3 PNPLA4 SLC27A1

Gene list: TG(16:0/20:3n6/18:3(6Z,9Z,12Z))
Link: http://www.hmdb.ca/metabolites/HMDB44347
